Sylvisorex lunaris: curated Gene Ontology annotations
Source: UniProt-GOA
Evidence codes: ISS sequence or structural similarity

NADH dehydrogenase (ubiquinone) activity (molecular function, GO:0008137)
- MT-ND2 (NADH-ubiquinone oxidoreductase chain 2): enables, ISS

mitochondrial electron transport, NADH to ubiquinone (biological process, GO:0006120)
- MT-ND2: involved in, ISS

mitochondrial respiratory chain complex I assembly (biological process, GO:0032981)
- MT-ND2: involved in, ISS

mitochondrial inner membrane (cellular component, GO:0005743)
- MT-ND2: located in, ISS
